HSF2 (heat shock transcription factor 2)
Homo sapiens, ChEA3 tissue library, adipose

Content: genes co-expressed with the factor in samples of this tissue

Co-expressed genes (300):
MAP3K7, ZCCHC10, ZBTB6, ABRAXAS2, ELMOD2, NUP54, ANKRA2, ETAA1, LRRC40, BMI1, TMX3, CHMP2B, C10orf88, COIL, ARL1, TBK1, ACTR6, CUL2, AP1AR, ATAD1, POLR2M, ABCD3, CGRRF1, RNF139, THAP1,
NUDT21, PDIK1L, JKAMP, CGGBP1, ASF1A, ARMCX5, LAMTOR3, TSNAX, RLIG1, METTL18, TRMT11, UBA3, ATG4C, MICU2, GSKIP, TIPRL, CMTR2, BTBD1, TTC33, HPF1, VCPKMT, ZBTB26, CAAP1, MOB4, HSDL1,
RYK, UBE2D1, OTUD6B, TRMT1L, TSN, GORAB, ZNF770, PSMC6, MZT1, ANKRD49, SAXO6, NXT2, RBM18, VAMP7, RPE, DCPH1, RBM45, SNX14, UFM1, PCGF6, COPS4, XRCC4, FAM8A1, TWF1, GPRASP2,
ZBED8, SNRNP48, FPGT, KATNA1, MED7, PPP2R3C, ARMC1, ARL6, NUDT12, FASTKD3, RNF170, NCBP2, ASB7, CAPZA2, USP1, COMMD8, ZUP1, ATG5, ZNF92, HNRNPH2, ANKRD13C, SRP9, C1D, SF3A3, SMAP1,
CAPZA1, RSL24D1, POLR3F, SGPP1, RANBP6, PLRG1, DENR, IFT57, ALG6, IER3IP1, TAF7, PRPF40A, DHX40, PGBD1, COMMD2, METTL14, TMA16, SFR1, MIS12, SLC30A9, RCBTB1, RWDD4, RPAP3, ACTR10, SUMO1,
ZNF230, PCNP, SCFD1, DDX20, ARL6IP6, CCDC43, RIOK3, VTA1, IFT52, HMGN4, CROT, EXOSC9, FYTTD1, UBE2E1, ZBTB33, LIG4, TRIM23, EIF2A, CNIH1, PLPP6, TFAM, DORIP1, CHMP5, ZNF146, MYNN,
TTC32, UBR7, EEF1AKMT2, SELENOF, RAB10, SLC25A46, MAPK8, SEPSECS, MBLAC2, GTF2E1, GLO1, TOMM20, ZFP1, DESI2, URI1, ZNF300, MAGOHB, C11orf58, CEP20, NAA30, PPP1CC, MINDY3, CBX3, PSMA1, ACTL6A,
BBS4, SNX4, RECQL, TM9SF3, TAF9B, FAR1, UBE2J1, UBTD2, ABHD13, SLC35B3, CCDC126, TRMT10A, ZFAND1, ORMDL1, SLC71A1, C1orf52, DCLRE1A, TDP2, SPIN1, TMCO1, FBXO4, RDH14, TBC1D23, EXOC5, MORF4L1,
GDI2, DYNLT3, SNRNP27, DERA, SMARCAD1, TRAPPC13, STARD3NL, OCIAD1, EFCAB7, ASNSD1, UBLCP1, TMED10, AK6, BCAS2, IMPACT, RARS2, RFK, CHUK, SLC35A1, ZMPSTE24, PSMA4, ING3, CPNE3, RAB28, ERGIC2,
MEAF6, PEX2, FAM114A2, CASD1, DARS1, MFSD8, C1GALT1C1, CDC40, BET1, NKAPD1, KLHL20, PPP1R8, RFXAP, ZBTB1, AP3M2, BBS7, DUS4L, BIRC2, STX12, ARL8B, UFL1, MTPN, EIF3M, MED21, AZI2,
SACM1L, RAB18, XRCC5, VEZT, KRCC1, ZNF597, EIF2S1, SCML1, PI4K2B, DCAF17, UBE2V2, ARMCX1, ZBED8L, KRR1, TRIQK, RAB6A, MFF, TDG, MLF1, NEDD1, C2orf69, OSER1, SEPTIN7, PPP4R2, RAB33B,
ABCB10, SCOC, HMGN1, GNPAT, PAIP1, EAPP, ZDHHC13, RAP1B, TTF1, ZNF12, TCEA1, CNOT7, TMED2, CHIC1, GNG12, DYNC1I2, ENOPH1, DDX50, PNPLA8, ATP6V1C1, RBBP9, SLC35A5, PIGK, TMEM14A, MAPRE1
